# PDZ domain binding

Organism: Homo sapiens
Source: miEAA, miRPathDB GO Molecular function mature

microRNAs (5):
hsa-miR-144-3p, hsa-miR-23a-3p, hsa-miR-3201, hsa-miR-486-5p, hsa-miR-6512-5p
